Organism: Mus musculus
Source: Mouse Genome Informatics, Mammalian Phenotype annotations of single-gene genotypes

Genes whose perturbation gives this phenotype (1):
- Insm1 (insulinoma-associated 1): Insm1<tm1Cbm>/Insm1<tm1Cbm> PMID:16951258

Phenotype: absent PP cells
absence of the polygonal pancreatic polypeptide producing cells in the islets of Langerhans in the pancreas
Identifier: MP:0009187
Synonyms: absent F cells; absent pancreatic polypeptide cells; absent pancreatic polypeptide-secreting cells
Parent terms: is a decreased PP cell number
